Gene class: Brain expression cluster 36: Choroid plexus - Mixed function
Species: Homo sapiens
Database: Human Protein Atlas

Genes (219):
SLC39A12, TTR, HTR2C, IGKV1OR2-108, ATP10D, SOSTDC1, ABCA4, NID2, GDF15, AKR1C8, MAP3K15, ARAP1, COL15A1, SCNN1A, C12orf56, STRA8, SFRP1, WFIKKN2, CA12, PCARE, PRLR, C14orf180, PLVAP, SLC13A2, EPHX2,
CMKLR2, TRMT112, AIM2, COG7, TSPEAR, MEDAG, MSX1, PRR15L, TJP3, PRND, SLC2A10, EDN2, ACR, IGFBP7, CLTRN, ELL3, KCNJ13, ANAPC13, GOLGB1, LEPR, ATP13A5, SYTL3, KCNK18, ACCS, CD46,
FYB2, SERPIND1, CDCA7, LRRC52, SLC22A8, PDK4, GSTK1, LYPD3, EEF1B2, GEM, CLDN1, FOLR1, PROS1, CREB3L2, HPGD, SRBD1, KLK12, ME2, FAM3B, SLC2A12, CCL26, NFATC1, DSG2, SLC13A4, IGKV1-16,
ALDH3A2, UGT2A2, SULF1, ZNF106, TEX11, SPZ1, RARRES2, UGT2A1, NYX, RAB38, PALMD, SLC6A20, PMM2, TAL2, CTSK, TMEM64, ECHDC3, TYRP1, KIF23, FHIT, SMIM44, FBP2, CLDN2, LEFTY2, CA2,
TENT5C, BUB1B, NEUROG1, SLC28A3, CLEC18A, TRPM3, CDH3, CDK5RAP3, KLK11, ACOX2, GSTP1, DHRS4, H2AC18, NWD1, SLCO1B3, HMGCS2, DDX54, KRTAP12-2, SIL1, LOXL1, ACAD11, CASZ1, CLIC6, RGS9BP, KCNA5,
IGF2, LMX1A, LARGE2, SOD3, ADIPOR1, DNPH1, SLC5A5, PITX1, LYPLA2, D2HGDH, PKHD1L1, SERPINF1, ECRG4, TNMD, ZNG1F, NUCB2, REN, KLHDC7A, FABP4, PXDN, RBP1, CLDN3, MYO7A, MRPS6, ATP13A1,
FGF16, TMC5, MARVELD1, HTRA3, CALHM4, RASSF6, FZD2, ALDH3A1, CLDN19, WDR91, MFRP, SERPINF2, SULT1C2, SHISA5, RAB17, ERGIC3, SLC4A2, GPX7, CRYBG1, BPIFB4, PTK7, CBX5, SULT1E1, ERICH2, KLHL31,
F5, PKD1L2, LRRC18, AADACL4, KDELR1, KRT5, ANXA4, GEN1, SLC16A12, HPD, FBH1, CP, CHD9NB, COL9A1, RIPPLY1, TMEM72, SCGB3A1, HDLBP, ISYNA1, STX18, FBLN1, LMAN2, LRP5, KL, ROR2,
SLC4A5, AHCYL2, ENSG00000289653, POLR2L, LAG3, KRTAP12-1, LRP6, ZNF185, CDH1, SLC5A3, SH3D19, HMGXB3, TRPV4, HFE, FCN3, NEUROD4, TACSTD2, IL6, ACE2
